MP_ABNORMAL_OPTIC_STALK_MORPHOLOGY
Mus musculus, MSigDB 2026.2.Mm, Mammalian Phenotype Ontology

any structural anomaly of the narrow, proximal portion of the optic vesicle which connects the embryonic eye and forebrain

Exact source: MP:0004268

Members (30):
- Alx1 (ALX homeobox 1)
- Atp11a (ATPase, class VI, type 11A)
- B9d2 (B9 protein domain 2)
- Brd2 (bromodomain containing 2)
- Casp3 (caspase 3)
- Chtop (chromatin target of PRMT1)
- Col4a2 (collagen, type IV, alpha 2)
- Csnk2a1 (casein kinase 2, alpha 1 polypeptide)
- Ehbp1l1 (EH domain binding protein 1-like 1)
- Gas2l2 (growth arrest-specific 2 like 2)
- Gja8 (gap junction protein, alpha 8)
- Gli3 (GLI-Kruppel family member GLI3)
- H13 (histocompatibility 13)
- Hhex (hematopoietically expressed homeobox)
- Mitf (melanogenesis associated transcription factor)
- Morc2a (microrchidia 2A)
- Mybphl (myosin binding protein H-like)
- Nr2e1 (nuclear receptor subfamily 2, group E, member 1)
- Nsun2 (NOL1/NOP2/Sun domain family member 2)
- Pax2 (paired box 2)
- Psph (phosphoserine phosphatase)
- Rala (Ras like proto-oncogene A)
- Rpgrip1l (Rpgrip1-like)
- Setd5 (SET domain containing 5)
- Shh (sonic hedgehog signaling molecule)
- Slc12a6 (solute carrier family 12, member 6)
- Ssr2 (signal sequence receptor, beta)
- Tfap2a (transcription factor AP-2, alpha)
- Traf6 (TNF receptor-associated factor 6)
- Vsx2 (visual system homeobox 2)
